Organism: Homo sapiens
Source: SynGO

Annotated genes (5):
- NSF (N-ethylmaleimide sensitive factor, vesicle fusing ATPase): PMID 9728921 (intacttissue, wb, generic, knockout)
- STXBP5 (syntaxin binding protein 5): PMID 27807164 (cultneuron, wffluo, patchclamp, rnai)
- SYN1 (synapsin I): PMID 7902212 (intacttissue, field, knockout)
- SYN2 (synapsin II): PMID 7777057 (intacttissue, field, knockout)
- SYN3 (synapsin III): PMID 12040043 (cultneuron, patchclamp, knockout)

Synaptic term: synaptic vesicle cycle
GO term: GO:0099504
